Compounds and their targets, Probes & Drugs
Organism: Homo sapiens

PD178049: S1PR1 (cellular pActivity 6.44); S1PR4 (cellular pActivity 5.2); S1PR3 (cellular pActivity 6.43)
PD128912: S1PR1 (cellular pActivity 8.59)
PD129185: S1PR1 (cellular pActivity 9.0)
PD128042: S1PR1 (cellular pActivity 9.05)
CYM-5520: S1PR2 (agonist; biochemical pActivity 6.32)
CYM 5478: S1PR2 (agonist; biochemical pActivity 6.92)
compound 16 [PMID: 26794040]: S1PR2 (antagonist; biochemical pActivity 8.09; cellular pActivity 7.2)
PD242227: S1PR2 (biochemical pActivity 5.42; cellular pActivity 4.72)
US8975409, Comparative compound B: S1PR2 (biochemical pActivity 5.92; cellular pActivity 5.92)
ONO-1266: S1PR2 (biochemical pActivity 8.15; cellular pActivity 8.15)
US8975409, Example 9(3): S1PR2 (biochemical pActivity 8.21; cellular pActivity 7.29)
US8975409, Example 13: S1PR2 (biochemical pActivity 8.52; cellular pActivity 8.52)
CHEMBL3401388: S1PR2 (biochemical pActivity 9.01; cellular pActivity 7.19)
PD242854: S1PR2 (cellular pActivity 5.02); S1PR4 (cellular pActivity 6.77)
GLPG2938: S1PR2 (cellular pActivity 5.18)
AB-22: S1PR2 (inhibitor; biochemical pActivity 8.0); S1PR5 (biochemical pActivity 7.48)
S1P d20:1: S1PR2 (partial agonist)
TY-52156: S1PR3 (antagonist; biochemical pActivity 6.96; cellular pActivity 6.64)
SPM-354: S1PR3 (antagonist; biochemical pActivity 9.3); S1PR1 (antagonist; biochemical pActivity 7.85)
US9216972, 94: S1PR3 (biochemical pActivity 4.79; cellular pActivity 4.79); S1PR1 (biochemical pActivity 7.86; cellular pActivity 7.86)
US9216972, 67: S1PR3 (biochemical pActivity 4.83; cellular pActivity 4.83); S1PR1 (biochemical pActivity 8.68; cellular pActivity 8.68)
US9216972, 132: S1PR3 (biochemical pActivity 5.07; cellular pActivity 5.07); S1PR1 (biochemical pActivity 8.58; cellular pActivity 8.58)
YYDJCLCSBYCSCO-UHFFFAOYSA-N: S1PR3 (biochemical pActivity 5.49; cellular pActivity 5.49); S1PR1 (biochemical pActivity 8.22; cellular pActivity 8.22)
US9670220, 33: S1PR3 (biochemical pActivity 5.49; cellular pActivity 5.5); S1PR1 (biochemical pActivity 7.0); S1PR5 (biochemical pActivity 7.8; cellular pActivity 7.8)
BDBM50080563: S1PR3 (biochemical pActivity 5.58; cellular pActivity 5.58); S1PR1 (biochemical pActivity 8.29; cellular pActivity 8.29)
US9187437, 38: S1PR3 (biochemical pActivity 5.66; cellular pActivity 5.66); S1PR1 (biochemical pActivity 7.0; cellular pActivity 7.0)
US8563594, 152: S1PR3 (biochemical pActivity 5.8)
BDBM50080570: S1PR3 (biochemical pActivity 6.12; cellular pActivity 6.12); S1PR1 (biochemical pActivity 9.7; cellular pActivity 9.7)
BDBM50080559: S1PR3 (biochemical pActivity 6.13; cellular pActivity 6.13); S1PR1 (biochemical pActivity 10.0; cellular pActivity 10.0)
PD129184: S1PR3 (biochemical pActivity 6.64)
US9181182, 34: S1PR3 (biochemical pActivity 6.89; cellular pActivity 6.89); S1PR1 (biochemical pActivity 8.17; cellular pActivity 8.17)
US9181182, 47: S1PR3 (biochemical pActivity 7.02; cellular pActivity 7.01); S1PR1 (biochemical pActivity 8.62; cellular pActivity 8.62)
US8524917, 60: S1PR3 (biochemical pActivity 7.23)
US9617250, Example 1 Example 204 of D1: S1PR3 (biochemical pActivity 7.36; cellular pActivity 7.34); S1PR1 (biochemical pActivity 9.7; cellular pActivity 9.7)
US8524917, 10: S1PR3 (biochemical pActivity 7.72)
US8524917, 12: S1PR3 (biochemical pActivity 8.22)
US8524917, 11: S1PR3 (biochemical pActivity 8.3)
CAY10444: S1PR3 (cellular pActivity 4.94)
PD182049: S1PR3 (cellular pActivity 5.18); S1PR1 (cellular pActivity 6.15); S1PR2 (cellular pActivity 6.0)
ML249 Analog: S1PR3 (cellular pActivity 5.45)
